Organism: Homo sapiens
Source: Harmonizome dataset GO Cellular Component Annotations 2023
Set type: cellular component
Association: gene-cellular component associations from curated gene annotations
Measurement: association by literature curation

Genes (17):
APLP2, PHACTR2, CD109, CD36, LHFPL2, ITGB3, LY6G6F, ITGA2B, PCDH7, SYTL4, PECAM1, SNCA, CYB5R1, SPARC, TMX3, CD9, SELP

Gene set: platelet alpha granule membrane
The lipid bilayer surrounding the platelet alpha granule. (Gene Ontology, GO_0031092)
Link: http://amigo.geneontology.org/amigo/term/GO:0031092
